decreased palmitoyl-CoA ligase activity
Schizosaccharomyces pombe, PomBase single-locus phenotype annotations

A molecular function phenotype in which the observed rate of palmitoyl-CoA ligase activity is decreased.

Identifier: FYPO:0001298
Synonyms: decreased palmitoyl-CoA synthetase activity; reduced palmitoyl-CoA ligase activity
Parent terms: is a decreased catalytic activity; is a abnormal palmitoyl-CoA ligase activity

Genes whose perturbation gives this phenotype (1):
- lcf1 (long-chain-fatty-acid-CoA ligase Lcf1): lcf1delta (deletion, Enzyme assay data) PMID:12684881
